Organism: Homo sapiens
Source: Orphanet rare diseases and associated genes

Associated genes (1):
- DDOST (dolichyl-diphosphooligosaccharide--protein glycosyltransferase non-catalytic subunit): disease-causing germline mutation(s), PMID:22305527

Disease: DDOST-CDG
DDOST-CDG is a form of congenital disorders of N-linked glycosylation characterized by failure to thrive, developmental delay, hypotonia, strabismus and hepatic dysfunction. The disease is caused by mutations in the gene  DDOST  (1p36.1).
Identifier: ORPHA:300536
Parent terms: is a Disorder of protein N-glycosylation; is a Congenital disorder of glycosylation with neurological involvement; is a Rare syndromic intellectual disability without multiple congenital anomalies/dysmorphic syndrome; is a Congenital disorder of glycosylation with hepatic involvement
